Organism: Homo sapiens
Source: Harmonizome dataset Roadmap Epigenomics Histone Modification Site Profiles
Set type: histone modification site profile
Association: gene-histone modification site profile associations by modification of histone near gene in cell or tissue
Measurement: histone DNA-binding by ChIP-seq

Genes (2163):
AADAT, AARSD1, AASDH, AASDHPPT, AASS, AATF, ABCA1, ABCA11P, ABCB10, ABCC10, ABCC5, ABCD2, ABCE1, ABHD12, ABHD18, ABHD2, ABHD3, ABHD4, ABHD6, ABI1, ABI2, ABITRAM, ABRAXAS1, ACAD10, ACAD11,
ACADM, ACAP2, ACAT2, ACBD3, ACBD5, ACBD6, ACE, ACER2, ACOT13, ACOT8, ACOX1, ACOX2, ACSF2, ACSL4, ACTR10, ACTR2, ACTRT2, ACYP2, ADAM17, ADAM9, ADAMTS1, ADAMTS16, ADAMTS17, ADAMTS3, ADAMTS6,
ADAMTS7, ADAT1, ADCY9, ADD1, ADGRA3, ADGRB2, ADGRV1, ADH5, ADI1, ADIG, ADIPOR2, ADK, ADNP, ADPRS, ADSS2, AFDN, AFDN-DT, AFF4, AFG1L, AFMID, AFTPH, AGAP1, AGBL2, AGBL3, AGL,
AGO2, AGO3, AGPAT5, AHCTF1, AHCYL1, AHCYL2, AIDA, AIFM1, AK5, AKAP11, AKAP13, AKAP8, AKAP8L, AKAP9, AKR7A2P1, AKTIP, ALDH1L1, ALDH3A2, ALDH9A1, ALG3, ALMS1, ALS2, ALYREF, AMDHD1, AMDHD2,
ANAPC1, ANAPC10, ANAPC11, ANAPC15, ANAPC16, ANGEL2, ANKHD1, ANKHD1-EIF4EBP3, ANKIB1, ANKLE2, ANKMY2, ANKRD10, ANKRD11, ANKRD12, ANKRD13C, ANKRD13C-DT, ANKRD17, ANKRD26, ANKRD28, ANKRD37, ANKRD49, ANKRD50, ANKRD53, ANKS3, ANLN,
ANO6, AP1AR, AP1S2, AP1S3, AP2A1, AP2B1, AP3B1, AP3M1, AP3S1, AP3S2, AP4B1, AP5M1, AP5S1, APEX1, APIP, APLP2, APOE, APOO, APTX, AQP3, ARF1, ARF4, ARFGAP3, ARFGEF2, ARFIP1,
ARHGAP12, ARHGAP17, ARHGAP26, ARHGAP5, ARHGAP5-AS1, ARHGDIG, ARHGEF12, ARHGEF40, ARID4A, ARID4B, ARIH1, ARK2N, ARL1, ARL13B, ARL15, ARL3, ARL4A, ARL5B, ARL6, ARL6IP4, ARL6IP6, ARMC10, ARMC8, ARMCX1, ARMCX6,
ARNT, ARNT2, ARPC4, ARPC4-TTLL3, ARPC5, ARPIN, ARPIN-AP3S2, ARRDC3, ARSK, ASAH2B, ASAP2, ASAP3, ASB3, ASH1L, ASH2L, ASPH, ASPM, ASPSCR1, ASXL2, ATAD5, ATF1, ATG10, ATG12, ATG13, ATG16L2,
ATG2B, ATG3, ATG4B, ATG5, ATG9A, ATL2, ATM, ATP1A3, ATP1B2, ATP1B3, ATP2B4, ATP5F1E, ATP5MC2, ATP5MC3, ATP5PB, ATP5PD, ATP6AP1L, ATP6V1D, ATP6V1F, ATP8B2, ATRIP, ATRX, ATXN10, ATXN3, ATXN7L3B,
AUTS2, AVEN, AXIN2, AZI2, AZIN1, B3GALNT2, B3GLCT, B4GALT2, B4GALT4, B4GALT6, BABAM2, BACC1, BAG3, BARD1, BASP1, BASP1-AS1, BAZ1B, BBS10, BBS2, BBS4, BBS9, BBX, BCAT2, BCCIP, BCDIN3D,
BCL10, BCL2L11, BCL2L12, BCL9, BCLAF1, BDNF-AS, BDP1, BICD1, BIN2, BIRC2, BLOC1S3, BLOC1S4, BLOC1S6, BMERB1, BMP8A, BMPR2, BMS1, BMS1P4, BNIP2, BNIP3, BNIP3L, BOC, BOD1L1, BORA, BORCS8,
BORCS8-MEF2B, BPHL, BPTF, BRAF, BRAP, BRCA1, BRD10, BRD3OS, BRD9, BRICD5, BRIP1, BRIX1, BROX, BSN, BSN-DT, BTBD1, BTBD10, BTBD9, BTRC, BUD13, BZW1, C10orf88, C11orf58, C11orf65, C11orf71,
C11orf91, C14orf180, C15orf32, C15orf61, C16orf95, C17orf58, C17orf75, C18ORF21, C18orf32, C19orf25, C1GALT1C1, C1orf21, C1orf50, C1RL, C20orf96, C21orf91, C22orf39, C2CD3, C2CD4B, C2CD5, C2orf15, C2orf42, C2orf69, C3orf38, C4orf36,
C4orf46, C5orf24, C5orf34, C7orf25, C9orf43, C9orf85, CAAP1, CAB39L, CACFD1, CACNA1A, CACNA1S, CACNG7, CACUL1, CACYBP, CADM1, CADM2, CAGE1, CALM2, CALU, CAMK2D, CAMK2N1, CAMKMT, CANX, CAP2, CAPRIN1,
CAPRIN2, CAPS2, CAPZA1, CARF, CARM1, CARMIL1, CARMN, CARS2, CASC2, CASC3, CASP3, CASP6, CASP8AP2, CASP9, CAVIN1, CBL, CBLB, CBLL1, CBX3, CBX3P2, CBY1, CC2D2B, CCAR1, CCDC122, CCDC126,
CCDC134, CCDC138, CCDC14, CCDC15, CCDC171, CCDC18, CCDC180, CCDC28A, CCDC38, CCDC51, CCDC6, CCDC66, CCDC7, CCDC77, CCDC83, CCDC88A, CCN2, CCNA2, CCNB1, CCNB2, CCNC, CCNDBP1, CCNG1, CCNH, CCNJ,
CCNJL, CCNT2, CCNYL1, CCSAP, CCT4, CCT6A, CCT6A2P, CD164, CD24, CD2AP, CD2BP2, CD46, CDC123, CDC26, CDC37, CDC37L1, CDC42BPB, CDC42EP3, CDC42SE2, CDC5L, CDC73, CDCA8, CDH10, CDH2, CDH6,
CDH8, CDHR2, CDIPT, CDK11A, CDK11B, CDK12, CDK13, CDK17, CDK19, CDK2, CDK3, CDK8, CDNF, CDO1, CDYL2, CENPL, CENPN, CENPO, CENPP, CENPS, CENPS-CORT, CENPV, CENPW, CEP126, CEP135,
CEP170, CEP19, CEP192, CEP250, CEP350, CEP43, CEP57L1, CEP76, CEPT1, CERS5, CES5AP1, CETN3, CFAP20, CFAP221, CFAP36, CFAP418, CFAP90, CFL2, CGGBP1, CHAMP1, CHCHD5, CHCHD7, CHD1L, CHD7, CHEK1,
CHERP, CHKB, CHKB-CPT1B, CHMP1A, CHMP3, CHRD, CHRNA4, CHST11, CHST12, CHST14, CIAO2A, CIAPIN1, CILK1, CIMAP3, CIMIP6, CIP2A, CIPC, CISD2, CIT, CITED2, CKAP2, CKAP2L, CKS2, CLASP1, CLDND2,
CLEC4G, CLGN, CLIP1, CLK1, CLK2, CLN6, CLOCK, CLPX, CLTA, CLTC, CLUHP3, CMC1, CMC2, CMPK1, CMTM6, CMTR2, CNBP, CNKSR3, CNN3, CNNM2, CNNM4, CNOT10, CNOT7, CNPY3, CNST,
CNTN6, CNTNAP2, COA5, COA6, COA7, COG1, COG8, COIL, COL11A1, COL18A1-AS1, COL4A5, COL4A6, COL5A2, COL5A3, COMMD3, COMMD3-BMI1, COPB1, COPG2, COPS2, COPS3, COPS7A, COPZ1, COQ2, COQ3, COQ6,
COQ9, CORO1B, CORO1C, COX15, COX17, COX5A, COX7A1, COX7A2, COX7A2L, COX7B, COXFA4, CPAP, CPEB2, CPNE8, CPSF4, CPSF6, CPSF7, CRAT, CREBRF, CREBZF, CRELD2, CREM, CRIM1, CRIPT, CRISPLD1,
CRK, CRLF3, CROCCP3, CRPPA, CRY1, CSGALNACT2, CSNK1G1, CSNK1G3, CSPP1, CSRNP1, CSRNP2, CSTF2T, CTBP1-DT, CTDSPL2, CTH, CTNNAL1, CTNNB1, CTNNBIP1, CTNS, CTPS1, CTR9, CTXN3, CUL1, CUL3, CUL4A,
CUL5, CUTC, CX3CL1, CXorf58, CYB561D2, CYBRD1, CYCS, CYP1B1, CYP2R1, CYP4F24P, CYP51A1, CYRIB, CYSTM1, DACT1, DAD1, DAP3, DARS2, DAZL, DBF4, DBF4B, DCAF10, DCAF12, DCAF13, DCAF17, DCAF6,
DCAF8, DCBLD2, DCK, DCP1A, DCP1B, DCPH1, DCPS, DCT, DCTN4, DCTN5, DCTN6, DCUN1D2, DCUN1D5, DDHD1, DDI2, DDIT4, DDX11, DDX20, DDX31, DDX39A, DDX54, DDX55, DDX59, DDX6, DEAF1,
DEK, DENND4A, DENND5A, DENND6A, DEPDC1B, DEPDC4, DERA, DERL2, DESI1, DESI2, DET1, DGKH, DGLUCY, DHFR, DHFR2, DHX29, DHX32, DHX33, DHX35, DHX9, DIAPH3, DICER1-AS1, DIDO1, DIPK2A, DIS3,
DISP1, DKC1, DLD, DLEU2, DLG1, DLG5, DLGAP1, DLL1, DLST, DMAC2L, DMRTA1, DMTF1, DMXL1, DMXL2, DNAAF8, DNAH1, DNAI2, DNAJA1, DNAJA2, DNAJB6, DNAJB9, DNAJC1, DNAJC10, DNAJC13, DNAJC19,
DNAJC21, DNAJC3, DNAL1, DNM1L, DNMT1, DOCK11, DOCK4, DOCK7, DOLK, DOLPP1, DONSON, DOP1A, DORIP1, DPH7, DPM1, DPP8, DPY19L1, DPY19L3, DPY19L4, DPY30, DPYSL3, DR1, DRAM2, DRAXIN, DRC8,
DRD5, DRG1, DRG2, DSCC1, DSE, DSTN, DSTYK, DTL, DTNB, DTWD1, DTWD2, DTYMK, DUSP12, DUSP13B, DUSP14, DUSP16, DUSP28, DUSP4, DUSP5, DUSP6, DUSP8, DUT, DVL3, DXO, DYM,
DYNC1LI1, DYNC2H1, DYNLRB1, DYRK2, DZANK1, DZIP1L, DZIP3, E2F7, EARS2, EBAG9, EBP, EBPL, ECD, ECH1, ECHDC1, ECI2, EDEM3, EDN1, EEA1, EED, EEF1AKMT2, EEF1G, EEIG1, EFCC1, EFHC1,
EFNA4, EFNA5, EFNB3, EGFEM1P, EGR1, EHBP1, EHD4, EHMT1, EID1, EID2, EIF2A, EIF2AK3, EIF2B2, EIF2S2, EIF2S3, EIF3A, EIF3B, EIF3E, EIF3J, EIF3K, EIF4E2, EIF4EBP3, EIF4G2, EIF4H, ELF3,
ELK4, ELMOD2, ELOVL5, ELP1, ELP2, ELP3, ELP4, EMBP1, EMC10, EMC9, EML4, ENO4, ENTPD3-AS1, ENY2, EP300, EPB41L4A-AS1, EPB41L5, EPC2, EPM2A, EPM2AIP1, EPRS1, EPS15, EPS15L1, ERAP1, ERC1,
ERCC6L2, ERCC6L2-AS1, ERGIC2, ERLEC1, ERLIN1, ERMAP, ERMARD, ERO1A, ERP29, ERV3-1, ESCO1, ESD, ESRRA, ESYT2, ETAA1, ETFDH, ETFRF1, ETNK1, ETV2, ETV3, ETV5, ETV6, EVC, EWSR1, EXD1,
EXD3, EXO1, EXOC2, EXOC5, EXOC6B, EXOC7, EXOC8, EXOSC4, EXT1, EYA1, EZH1, EZH2, FABP7, FAF1, FAM111B, FAM120A, FAM120B, FAM120C, FAM124A, FAM133B, FAM13A, FAM13B, FAM149B1, FAM151B, FAM161A,
FAM161B, FAM168A, FAM168B, FAM169A, FAM171B, FAM177B, FAM227B, FAM234A, FAM47E, FAM76A, FAM86DP, FAM8A1, FAN1, FANCA, FANCL, FARS2, FAS, FASTKD2, FAT4, FBL, FBLN1, FBN2, FBN3, FBXL12, FBXL13,
FBXL17, FBXL18, FBXL22, FBXL3, FBXO22, FBXO27, FBXO30, FBXO32, FBXO33, FBXO36, FBXO42, FBXO44, FBXO48, FBXO5, FBXO7, FBXW2, FBXW4, FCHO2, FDX1, FEZ1, FEZF2, FGF4, FGFR1OP2, FGFR4, FH,
FHIP1B, FHL3, FIGNL1, FIRRM, FKBP15, FKBP9, FLAD1, FLNC, FLVCR1, FLVCR1-DT, FLVCR2, FMC1, FN1, FNBP1, FNBP1L, FNDC3A, FNTA, FOS, FOSL2, FOXA3, FOXJ3, FOXK2, FOXN2, FOXO1, FOXO3,
FRA10AC1, FREM2, FRMD6-AS1, FRMPD2, FRS2, FRY, FUNDC2, FUOM, FUT9, FUZ, FXR2, FYN, FZD3, FZD4, FZD7, G2E3, G3BP1, G3BP2, GABBR2, GABPB2, GADD45GIP1, GALK2, GALNT11, GALNT14, GALNT16,
GALNT2, GALNT7, GALP, GAPDH, GAREM1, GAREM2, GARS1, GAS1, GAS5, GATAD2A, GBE1, GCC1, GCFC2, GDE1, GDI2, GDPD1, GEMIN8P4, GEN1, GFER, GGH, GGPS1, GID8, GIGYF2, GIN1, GJC1,
GK5, GLB1, GLCE, GLG1, GLI2, GLIS3, GLO1, GLRX5, GLTPD2, GLUL, GLYR1, GMEB1, GMFB, GMNN, GMPR2, GMPS, GNA13, GNAI1, GNAI3, GNAQ, GNG5, GNL3L, GNPNAT1, GOLGA1, GOLGA3,
GOLGA4, GOLGB1, GOLIM4, GOLM2, GOPC, GORASP2, GOSR2, GPAT4, GPATCH8, GPBP1, GPC1, GPN3, GPR137C, GPR153, GPR21, GPR6, GPT2, GPX1, GREM1, GRIK4, GRINA, GRPEL2, GRWD1, GSDMD, GSTA4,
GSTCD, GTF2B, GTF2E2, GTF3C4, GTF3C6, GTPBP8, GUCY1A1, GYS1, GZMM, H1-0, H1-10, H1-10-AS1, H1-2, H2AC11, H2AC15, H2AC17, H2AC25, H2AC6, H2AZ2, H2BC10, H2BC11, H2BC26, H2BC4, H2BC5, H3C3,
H3C7, H3C8, H4C3, H4C5, HACD3, HACE1, HADHA, HADHB, HAPSTR1, HARBI1, HARS1, HARS2, HAUS2, HAUS4, HAX1, HBP1, HCFC1, HCFC1R1, HCFC2, HCG11, HDAC1, HDAC10, HDAC2, HDAC6, HDLBP,
HEATR5A, HEATR6, HECTD1, HECTD2, HECTD4, HELQ, HERC1, HERPUD2, HES5, HEXIM1, HFM1, HGSNAT, HHAT, HIBADH, HIF1A, HIGD2B, HINT1, HIP1R, HIPK1, HIPK3, HIVEP2, HLCS, HMBOX1, HMCES, HMGA2,
HMGB1, HMGB2, HMGCL, HMGCR, HMGCS1, HMGN1, HMGN5, HMGXB3, HMGXB4, HMMR, HNF1B, HNRNPA0, HNRNPA2B1, HNRNPA3, HNRNPC, HNRNPD, HNRNPF, HNRNPH1, HNRNPH2, HNRNPK, HNRNPM, HNRNPU, HOMER1, HOMER2, HOMER3,
HPD, HPF1, HPS4, HRCT1, HS2ST1, HS3ST3A1, HS3ST3B1, HSD17B12, HSP90B1, HSPA14, HSPA2, HSPA4, HSPA5, HSPD1, HSPE1, HSPE1-MOB4, HSPH1, HTATSF1, HTT, HTT-AS, HUS1, HUWE1, HYCC2, HYI, HYOU1,
IBTK, IDE, IDNK, IFNAR1, IFT122, IFT22, IFT74, IFT88, IGF2BP2, IGF2BP3, IKBIP, IKZF4, IL6ST, IMMP1L, IMMT, INAFM1, ING2, ING3, ING5, INIP, INKA2, INO80, INPPL1, INTS12, INTS13,
INTS15, INTS4, INTS7, INTS9, IPO7, IQUB, IRAK1BP1, IRF1, IRF2, IRF2BP2, IRF3, IRX2-DT, IRX4, ISCA1, ISCA2, ISOC1, IST1, ITFG2, ITGAV, ITGB1, ITGB8, IVD, IZUMO4, JAK2, JAKMIP1,
JAM3, JMJD1C, JPT2, JRKL, JTB, KANSL1L, KAT2B, KBTBD2, KBTBD3, KCMF1, KCNG3, KCNH7, KCNJ2, KCNN2, KCNT2, KCTD13, KCTD2, KCTD20, KCTD3, KCTD6, KCTD7, KCTD9, KDELR2, KDM3B, KDM4A,
KDM4C, KDM5A, KDM6A, KDM6B, KDM8, KDSR, KGD4, KHDC4, KHDRBS1, KIAA0232, KIAA0319L, KIAA0586, KIAA0753, KIAA0825, KIAA1143, KIAA1328, KIAA1549, KIAA1958, KIF15, KIF16B, KIF1B, KIF21A, KIF23, KIF27, KIF2A,
KIF5B, KIF5C, KIF9, KIFBP, KIRREL2, KIT, KLF7, KLHDC9, KLHL18, KLHL20, KLHL23, KLHL28, KLHL35, KLHL8, KLLN, KMT2C, KNL1, KPNA1, KPNA4, KPNB1, KRIT1, KYAT3, L2HGDH, L3MBTL3, LACC1,
LACTB2, LAMC1, LANCL2, LARP1B, LATS1, LATS2, LBP, LCA5, LCTL, LDHA, LDHB, LEF1, LEFTY2, LEMD2, LENG1, LEO1, LEPR, LEPROT, LEPROTL1, LETMD1, LGALSL, LGI1, LHFPL1, LHX1, LIAT1,
LIG1, LIMD2, LIN7C, LIN9, LINC00319, LINC00324, LINC00339, LINC00472, LINC00526, LINC00612, LINC01465, LIX1, LMAN1, LMBRD1, LNP1, LNPEP, LOC100128164, LOC100128176, LOC100128531, LOC100128682, LOC100129361, LOC100131564, LOC100131655, LOC100133315, LOC100270746,
LOC100288842, LOC100289230, LOC100289361, LOC100499484, LOC100505666, LOC100506023, LOC100506178, LOC100506368, LOC100506804, LOC100507053, LOC100507462, LOC100507634, LOC145783, LOC150776, LOC284023, LOC284837, LOC285074, LOC285484, LOC286059, LOC339529, LOC374443, LOC389247, LOC389705, LOC400940, LOC440700,
LOC644961, LOC645434, LOC646762, LOC646903, LOC647323, LOC728730, LOC728743, LOC728752, LPAR2, LPAR4, LPCAT3, LPCAT4, LPIN1, LPXN, LRBA, LRIF1, LRIG2, LRP1, LRP10, LRP12, LRP2, LRP5L, LRP6, LRRC1, LRRC27,
LRRC42, LRRC49, LRRC4C, LRRC57, LRRC58, LRRC8B, LRRC8C, LRRC8C-DT, LRRFIP2, LRRN1, LRRTM4, LSAMP, LSM1, LSM14A, LSR, LTN1, LTV1, LY6D, LY6S-AS1, LYPD1, LYPLA1, LYRM2, LYRM4, LYSMD1, LYSMD3,
M6PR, MAD2L1, MAF, MAFF, MAGED2, MAGI3, MAIP1, MAK16, MALT1, MAMDC2, MAML1, MAML2, MAN2C1, MANBA, MANEA, MAP2K1, MAP2K6, MAP2K7, MAP3K14, MAP3K3, MAP3K7, MAP3K9, MAP4, MAP4K3, MAP6D1,
MAPK11, MAPK14, MAPK1IP1L, MAPK6, MAPK8IP3, MAPKAPK5, MAPKBP1, MARCHF5, MARCKS, MARF1, MARK3, MARK4, MAST2, MATR3, MAU2, MB21D2, MBD1, MBD4, MBD5, MBIP, MBLAC2, MBNL1, MBOAT1, MBTPS1, MCCC2,
MCEE, MCFD2, MCL1, MCM3, MCM3AP, MCM4, MCMBP, MCTS1, MCTS2, MCUB, MCUR1, MDH1, MDH1B, MDH2, MDM2, MDN1, MEAF6, MED13, MED13L, MED14, MED17, MED19, MED8, MEDAG, MEF2A,
MEGF9, MEI1, MEMO1, MESTIT1, METAP1, METTL1, METTL17, METTL18, METTL2B, METTL9, MEX3B, MEX3C, MFSD11, MGAT5B, MGME1, MGST3, MIA3, MIB1, MIB2, MICAL2, MIEF1, MIEF2, MIER1, MIER3, MINAR1,
MINDY1, MINDY2, MIPOL1, MIR10B, MIR1181, MIR1231, MIR124-3, MIR1266, MIR1281, MIR129-1, MIR130A, MIR1538, MIR1539, MIR24-1, MIR27B, MIR3175, MIR3184, MIR3193, MIR324, MIR3610, MIR3613, MIR3650, MIR3652, MIR3661, MIR3665,
MIR3913-1, MIR3913-2, MIR3914-1, MIR3914-2, MIR423, MIR425, MIR4429, MIR4442, MIR4469, MIR4470, MIR4478, MIR4515, MIR4522, MIR4523, MIR4645, MIR4656, MIR4665, MIR4707, MIR4712, MIR4733, MIR4741, MIR4781, MIR4785, MIR4800, MIR483,
MIR484, MIR564, MIR589, MIR600, MIR636, MIR641, MIR765, MIR933, MIR935, MIR937, MIR96, MKRN1, MKRN2, MLH1, MMADHC, MMP16, MMS19, MMS22L, MN1, MND1, MOAP1, MOB1A, MOB1B, MOB3A, MOB3B,
MOB4, MOCS3, MON1A, MORC3, MORF4L1, MOV10, MPC1, MPHOSPH10, MPLKIP, MPND, MPP3, MPPE1, MPZL3, MRE11, MRPL14, MRPL18, MRPL33, MRPL36, MRPL38, MRPL42, MRPL53, MRPL55, MRPS10, MRPS16, MRPS18C,
MRPS23, MRPS26, MRPS28, MRPS31, MRPS7, MRTFA, MSH6, MSL3, MSRA, MSRB3, MTA3, MTERF3, MTERF4, MTF2, MTFP1, MTG2, MTHFD2, MTHFS, MTMR10, MTMR12, MTMR14, MTMR2, MTMR3, MTNAP1, MTRFR,
MTTP, MTX3, MUCL3, MUM1, MVB12A, MVK, MXD4, MXI1, MYBBP1A, MYBL1, MYEF2, MYH10, MYH2, MYH7, MYH9, MYL12B, MYLK-AS1, MYLK2, MYNN, MYO1E, MYO5A, MYO9A, MYOM3, MZT1, N4BP2,
N4BP2L2, NAA15, NAA16, NAA30, NAA35, NAA40, NAA50, NAALAD2, NAB1, NABP1, NADK2, NAMPT, NANP, NAP1L1, NAPG, NARF, NARS2, NASP, NAT9, NBAS, NBEA, NBEAL2, NBN, NBR1, NBR2,
NCAM1, NCAPD2, NCBP1, NCBP2, NCF4, NCOA3, NCOA5, NDE1, NDEL1, NDFIP1, NDNF, NDST4, NDUFA1, NDUFAF3, NDUFB11, NDUFB3, NDUFB6, NDUFS4, NDUFS5, NEBL, NECAP1, NEDD1, NEDD4, NEDD4L, NEK2,
NEK4, NEK9, NELFA, NEO1, NEU1, NEXN, NF1, NFAT5, NFATC2, NFATC2IP, NFIA, NFKB1, NFKBIA, NFU1, NFYA, NFYB, NGRN, NHEJ1, NHLRC2, NHLRC3, NHSL2, NICN1, NIF3L1, NIN, NIPBL,
NIPSNAP3A, NIPSNAP3B, NKAPD1, NLRP14, NOA1, NOL11, NOL3, NOL4L, NOL7, NOL8, NONO, NOP14-AS1, NOP53, NOP58, NOVA1, NOXA1, NPDC1, NPHP3, NPHP3-ACAD11, NPHP3-AS1, NPM1, NPRL2, NPTN, NQO1, NR2C2,
NR4A3, NRBP1, NRDC, NRF1, NRIP1, NRP2, NRSN2, NSG1, NSL1, NSRP1, NSUN3, NSUN7, NT5C2, NT5C3A, NT5M, NTF3, NTN1, NTRK3, NUDCD1, NUDCD3, NUDT12, NUDT15, NUDT5, NUDT9, NUF2,
NUFIP2, NUP133, NUP153, NUP188, NUP210, NUP35, NUP42, NUP50, NUP54, NUP58, NUP85, NUP88, NUSAP1, NUTF2, NXN, OARD1, OAT, OBSL1, OCIAD1, ODAD3, ODC1, ODF2, ODF2L, OFD1, OGFOD2,
OGT, OIP5, OIP5-AS1, OLA1, OLFM1, OLFML2A, OPA3, OPHN1, OPN3, OPTN, ORAI3, ORC1, ORC6, ORMDL1, OSBP, OSBPL1A, OSBPL6, OSBPL8, OSER1, OSGEP, OSGEPL1, OTP, OTUD1, OTUD5, OXR1,
OXSR1, P2RX1, P2RX4, P3H1, P4HA2, PABIR1, PABIR2, PACS1, PAFAH1B1, PAFAH1B3, PAK2, PALB2, PALS2, PAM, PAN2, PANK1, PANK2, PANK3, PANX1, PAOX, PAPOLA, PAPSS1, PARP2, PARPBP, PATL1,
PAWR, PAX1, PAXBP1, PAXBP1-AS1, PAXIP1, PBDC1, PBRM1, PBX1, PBX3, PCBD1, PCBP2, PCCA, PCDH7, PCDH8, PCDH9, PCF11, PCGF6, PCID2, PCK2, PCLO, PCM1, PCMTD1, PCNA, PCNP, PCOLCE,
PCSK4, PCYT1A, PDCD10, PDCD6IP, PDCL3, PDE10A, PDE3A, PDE3B, PDE9A, PDGFRL, PDLIM5, PDP1, PEG10, PELI1, PELI2, PELI3, PER2, PES1, PET117, PEX13, PEX39, PFDN5, PFKM, PFN2, PGAM1,
PGAP1, PGBD2, PGD, PGGT1B, PGK1, PGM2, PGRMC2, PHAF1, PHAX, PHF10, PHF14, PHF21A, PHF21B, PHF6, PHIP, PHKG2, PHLDA1, PHLPP1, PHRF1, PHTF2, PHYHIPL, PI4KB, PIANP, PIAS3, PIBF1,
PICALM, PIGB, PIGF, PIGH, PIGM, PIGN, PIGX, PIGY, PIH1D1, PIH1D2, PIK3CA, PIK3R3, PILRB, PIP4K2B, PIP5K1B, PITX1, PKN2, PKNOX1, PLA2G12B, PLAG1, PLAGL2, PLAU, PLCXD2, PLEKHA3, PLEKHA5,
PLEKHA8, PLEKHA8P1, PLEKHB2, PLEKHG1, PLEKHH3, PLEKHJ1, PLIN2, PLK2, PLK4, PLOD3, PLPP1, PLXDC2, PLXNB2, PMEL, PMS1, PMS2P4, PNISR, PNKP, PNMA8A, PNO1, PNPLA3, PNRC2, POC5, POFUT1, POFUT3,
POGLUT1, POGZ, POLE2, POLE3, POLG, POLR1B, POLR1G, POLR2B, POLR3B, POLR3C, POLR3F, POLR3G, PON2, POP4, POP7, POT1, POU3F1, POU4F3, PPA2, PPHLN1, PPID, PPIE, PPIG, PPIL3, PPIL4,
PPM1D, PPM1E, PPM1G, PPM1L, PPME1, PPP1CA, PPP1CB, PPP1R12A, PPP1R12C, PPP1R13L, PPP1R21, PPP1R3D, PPP1R3F, PPP1R8, PPP2R1B, PPP2R3C, PPP2R5E, PPP3CA-DT, PPP3CC, PPP4R2, PPP4R4, PPP6C, PQBP1, PRAC2, PRDM6,
PRDX3, PRDX6, PREPL, PRH1-PRR4, PRIMPOL, PRKAA1, PRKAA2, PRKAB2, PRKACB, PRKAG1, PRKAR1A, PRKAR2B, PRKCI, PRKCSH, PRKD1, PRKDC, PRMT2, PRMT3, PRORP, PROSER1, PROSER3, PROX1, PRPF3, PRPF38A, PRPF4,
PRPF6, PRPF8, PRPSAP1, PRR11, PRR12, PRRT1, PRSS23, PRSS53, PRTFDC1, PRXL2A, PRXL2C, PSAP, PSAT1, PSD3, PSIP1, PSMA1, PSMA3, PSMA4, PSMA6, PSMD1, PSMD13, PSMD14, PSMD5, PSMD7, PSMD9,
PSME4, PSMG1, PSPH, PSTK, PTBP2, PTBP3, PTCD1, PTDSS2, PTEN, PTGES, PTGES3, PTK2, PTK7, PTMS, PTP4A1, PTPA, PTPN1, PTPN13, PTPN14, PTPN23, PTPN4, PTPN5, PTPN9, PTPRZ1, RAMAC,
RELCH, RIOX1, RMP64, RPP38-DT, RTL8B, SACK1E, SAMTOR, SANBR, SAXO4, SGF29, SHISAL2B, SHLD1, SLC33A2, SLC49A4, SLC71A1, SLF2, SNU13, SVBP, TASOR, TENT2, TENT4A, TENT4B, TENT5A, TENT5B, TLCD3A,
TMEM267, TOGARAM1, TRMO, TSLIG3B, TSPOAP1, VCF1, VCF2, VMA22, VPS26C, VPS35L, WASHC4, YJU2, ZBED11

Set: H3K27ac_H1 Derived Neuronal Progenitor Cultured Cells
